# WAY-607877

Organism: Homo sapiens
Source: Probes & Drugs

Targets (4):
- FTL (ferritin light chain): biochemical pActivity 4.5
- GAA (alpha glucosidase): biochemical pActivity 5.8
- TSHR (thyroid stimulating hormone receptor): biochemical pActivity 5.0
- NPSR1 (neuropeptide S receptor 1): biochemical pActivity 4.9
